# positive regulation of extrinsic apoptotic signaling pathway in absence of ligand (GO:2001241)

Organism: Homo sapiens
Source: miEAA, GO Annotations indirect mature

microRNAs (107):
hsa-miR-1-3p, hsa-miR-10b-5p, hsa-miR-124-3p, hsa-miR-1250-3p, hsa-miR-128-3p, hsa-miR-129-5p, hsa-miR-147a, hsa-miR-148b-3p, hsa-miR-153-5p, hsa-miR-15a-5p, hsa-miR-16-5p, hsa-miR-185-5p, hsa-miR-192-5p, hsa-miR-195-5p, hsa-miR-206, hsa-miR-208a-5p, hsa-miR-208b-5p, hsa-miR-214-5p, hsa-miR-215-5p, hsa-miR-218-5p, hsa-miR-223-5p, hsa-miR-27b-3p, hsa-miR-29a-3p, hsa-miR-3065-5p, hsa-miR-30a-5p,
hsa-miR-30b-5p, hsa-miR-30c-5p, hsa-miR-30d-5p, hsa-miR-30e-5p, hsa-miR-31-3p, hsa-miR-31-5p, hsa-miR-3121-3p, hsa-miR-3134, hsa-miR-346, hsa-miR-379-3p, hsa-miR-380-3p, hsa-miR-3973, hsa-miR-3977, hsa-miR-411-3p, hsa-miR-423-3p, hsa-miR-4263, hsa-miR-4288, hsa-miR-4306, hsa-miR-4307, hsa-miR-4495, hsa-miR-4534, hsa-miR-4644, hsa-miR-4711-3p, hsa-miR-4728-3p, hsa-miR-4756-3p,
hsa-miR-4789-5p, hsa-miR-495-3p, hsa-miR-5010-3p, hsa-miR-5192, hsa-miR-548a-5p, hsa-miR-548aa, hsa-miR-548ab, hsa-miR-548ac, hsa-miR-548ad-5p, hsa-miR-548ae-5p, hsa-miR-548ak, hsa-miR-548am-5p, hsa-miR-548ap-3p, hsa-miR-548ap-5p, hsa-miR-548aq-5p, hsa-miR-548ar-5p, hsa-miR-548as-5p, hsa-miR-548au-5p, hsa-miR-548ay-5p, hsa-miR-548b-5p, hsa-miR-548bb-3p, hsa-miR-548bb-5p, hsa-miR-548c-5p, hsa-miR-548d-3p, hsa-miR-548d-5p,
hsa-miR-548h-3p, hsa-miR-548h-5p, hsa-miR-548i, hsa-miR-548j-5p, hsa-miR-548o-5p, hsa-miR-548t-3p, hsa-miR-548w, hsa-miR-548y, hsa-miR-548z, hsa-miR-5579-3p, hsa-miR-559, hsa-miR-5688, hsa-miR-5696, hsa-miR-574-5p, hsa-miR-576-5p, hsa-miR-579-3p, hsa-miR-587, hsa-miR-613, hsa-miR-632, hsa-miR-6505-5p, hsa-miR-6514-3p, hsa-miR-664b-3p, hsa-miR-675-3p, hsa-miR-6768-5p, hsa-miR-6811-3p,
hsa-miR-6818-5p, hsa-miR-6867-5p, hsa-miR-7-5p, hsa-miR-744-5p, hsa-miR-8068, hsa-miR-8075, hsa-miR-8082
